Organism: Bos taurus
Source: Gene Ontology annotations
Aspect: molecular function
Evidence codes: IBA biological aspect of ancestor; IEA electronic annotation; ISS sequence or structural similarity

Genes annotated directly (1):
- LTA4H: enables, ISS; IBA

Genes annotated directly: enables, IEA (4):
EPHX1, EPHX2, EPHX3, EPHX4

GO term: epoxide hydrolase activity
Catalysis of the reaction: an epoxide + H2O = an ethanediol.
Identifier: GO:0004301
Parent terms: is a ether hydrolase activity
Child terms with annotated genes: cis-stilbene-oxide hydrolase activity (1)
